Gene list: mesendoderm development (GO:0048382)
Species: Danio rerio
Database: FishEnrichr library GO Biological Process GeneRIF Predicted zscore
Set type: genes predicted for the term from their co-expression with genes already linked to it

Genes (130):
- acvr1l (activin A receptor, type 1 like)
- akap12b (A-kinase anchoring protein 12b)
- apela (apelin receptor early endogenous ligand)
- arf1 (ARF GTPase 1)
- arf5 (ADP-ribosylation factor 5)
- asb11 (ankyrin repeat and SOCS box containing 11)
- aurka (aurora kinase A)
- avd (avidin)
- bmp2b (bone morphogenetic protein 2b)
- bmp7a (bone morphogenetic protein 7a)
- brd2a (bromodomain containing 2a)
- ccnd1 (cyclin D1)
- ccne1 (cyclin E1)
- cdc25b (cell division cycle 25B)
- cdh1 (cadherin 1, type 1, E-cadherin (epithelial))
- cdk9 (cyclin dependent kinase 9)
- cdt1 (chromatin licensing and DNA replication factor 1)
- cenpw (centromere protein W)
- cfdp1 (chromatin remodeling protein CFDP1)
- chd7 (chromodomain helicase DNA binding protein 7)
- chrd (chordin)
- cnot8 (CCR4-NOT transcription complex, subunit 8)
- ctcf (CCCTC-binding factor (zinc finger protein))
- ctnna1 (catenin alpha 1)
- cyp26a1 (cytochrome P450 family 26 subfamily A member 1)
- ddx27 (DEAD-box helicase 27)
- ddx39ab (DExD-box helicase 39Ab)
- dhfr (dihydrofolate reductase)
- dhx16 (DEAH-box helicase 16)
- dkc1 (dyskerin pseudouridine synthase 1)
- dkk1b (dickkopf WNT signaling pathway inhibitor 1b)
- dtl (denticleless E3 ubiquitin protein ligase adapter)
- dvl2 (dishevelled segment polarity protein 2)
- efnb2b (ephrin B2b)
- eif4ebp3l (eukaryotic translation initiation factor 4E binding protein 3, like)
- elavl1a (ELAV like RNA binding protein 1a)
- elovl7b (ELOVL fatty acid elongase 7b)
- esco2 (establishment of sister chromatid cohesion N-acetyltransferase 2)
- etv4 (ETS variant transcription factor 4)
- etv5b (ETS variant transcription factor 5b)
- ezh2 (enhancer of zeste 2 polycomb repressive complex 2 subunit)
- fbl (fibrillarin rRNA 2'-O-methyltransferase)
- fgf3 (fibroblast growth factor 3)
- fgf8a (fibroblast growth factor 8a)
- foxa3 (forkhead box A3)
- foxh1 (forkhead box H1)
- foxi1 (forkhead box i1)
- ftr82 (finTRIM family, member 82)
- gar1 (GAR1 ribonucleoprotein)
- gdf3 (growth differentiation factor 3)
- gdf9 (growth differentiation factor 9)
- gpc4 (glypican 4)
- grhl3 (grainyhead like transcription factor 3)
- gsc (goosecoid)
- gspt1l (G1 to S phase transition 1, like)
- has2 (hyaluronan synthase 2)
- hcfc1a (host cell factor C1a)
- hdac1 (histone deacetylase 1)
- her1 (hairy-related 1)
- her5 (hairy-related 5)
- her7 (hairy and enhancer of split related-7)
- hes3 (hes family bHLH transcription factor 3)
- hes6 (hes family bHLH transcription factor 6)
- hspb1 (heat shock protein family B (small) member 1)
- id1 (inhibitor of DNA binding 1, HLH protein)
- irx7 (iroquois homeobox 7)
- klf17 (KLF transcription factor 17)
- kri1 (KRI1 homolog)
- lft1 (lefty1)
- lft2 (lefty2)
- lpar2b (lysophosphatidic acid receptor 2b)
- mapk14a (mitogen-activated protein kinase 14a)
- metap2b (methionyl aminopeptidase 2b)
- mych (myelocytomatosis oncogene homolog)
- nanog (nanog homeobox)
- ncaph (non-SMC condensin I complex, subunit H)
- nipblb (NIPBL cohesin loading factor b)
- nolc1 (nucleolar and coiled-body phosphoprotein 1)
- nop10 (NOP10 ribonucleoprotein homolog (yeast))
- nucleolin (nucleolin multifunctional protein)
- pak4 (p21 protein (Cdc42/Rac)-activated kinase 4)
- pcna (proliferating cell nuclear antigen)
- pip5k1aa (phosphatidylinositol-4-phosphate 5-kinase, type I, alpha, a)
- plrg1 (pleiotropic regulator 1)
- pnrc2 (proline-rich nuclear receptor coactivator 2)
- pou5f3 (POU domain, class 5, transcription factor 3)
- prmt6 (protein arginine methyltransferase 6)
- rac1a (Rac family small GTPase 1a)
- racgap1 (Rac GTPase activating protein 1)
- rad21a (RAD21 cohesin complex component a)
- rap1aa (RAP1A, member of RAS oncogene family a)
- rarab (retinoic acid receptor, alpha b)
- ror2 (receptor tyrosine kinase-like orphan receptor 2)
- ruvbl2 (RuvB-like AAA ATPase 2)
- ryk (receptor like tyrosine kinase)
- sae1 (SUMO1 activating enzyme subunit 1)
- sall4 (spalt-like transcription factor 4)
- sfrp1a (secreted frizzled-related protein 1a)
- slc16a1b (solute carrier family 16 member 1b)
- slc43a1a (solute carrier family 43 member 1a)
- smad5 (SMAD family member 5)
- smarca4a (SWI/SNF related BAF chromatin remodeling complex subunit ATPase 4a)
- smo (smoothened, frizzled class receptor)
- snai1a (snail family zinc finger 1a)
- snu13b (SNU13 homolog, small nuclear ribonucleoprotein b (U4/U6.U5))
- snw1 (SNW domain containing 1)
- sox11b (SRY-box transcription factor 11b)
- sox19a (SRY-box transcription factor 19a)
- sox3 (SRY-box transcription factor 3)
- sox32 (SRY-box transcription factor 32)
- sp5l (Sp5 transcription factor-like)
- ssrp1a (structure specific recognition protein 1a)
- stm (starmaker)
- tbx16 (T-box transcription factor 16)
- tbxta (T-box transcription factor Ta)
- tdgf1 (teratocarcinoma-derived growth factor 1)
- tmprss4a (transmembrane serine protease 4a)
- tnpo2a (transportin 2a)
- tor1 (torsin family 1)
- tp53 (tumor protein p53)
- ttk (ttk protein kinase)
- uhrf1 (ubiquitin-like with PHD and ring finger domains 1)
- vangl2 (VANGL planar cell polarity protein 2)
- vgll4l (vestigial like 4 like)
- vox (ventral homeobox)
- vrtn (vertebrae development associated)
- wdr18 (WD repeat domain 18)
- wee1 (WEE1 G2 checkpoint kinase)
- wnt11 (wingless-type MMTV integration site family, member 11)
- wnt8a (wingless-type MMTV integration site family, member 8a)
